Gene set: pre-replicative complex
Species: Homo sapiens
Database: Harmonizome dataset COMPARTMENTS Text-mining Protein Localization Evidence Scores
Description: A protein-DNA complex that forms at the origin of replication during the initial step of DNA replication and allows the origin to become competent, or 'licensed', for replication. (Gene Ontology, GO_0036387)
Set type: cellular component
Association: protein-cellular component associations from automated text-mining of biomedical literature
Measurement: association by text-mining

Genes (115):
- CDC6 (cell division cycle 6)
- MCM7 (minichromosome maintenance complex component 7)
- MCM2 (minichromosome maintenance complex component 2)
- CDT1 (chromatin licensing and DNA replication factor 1)
- GMNN (geminin DNA replication inhibitor)
- CDC45 (cell division cycle 45)
- MCM6 (minichromosome maintenance complex component 6)
- MMUT (methylmalonyl-CoA mutase)
- CDC7 (cell division cycle 7)
- DBF4 (DBF4-CDC7 kinase regulatory subunit)
- MCM3 (minichromosome maintenance complex component 3)
- CDK2 (cyclin dependent kinase 2)
- MCM10 (minichromosome maintenance 10 replication initiation factor)
- MCM4 (minichromosome maintenance complex component 4)
- MCM9 (minichromosome maintenance 9 homologous recombination repair factor)
- MCM5 (minichromosome maintenance complex component 5)
- LMNB2 (lamin B2)
- ORC3 (origin recognition complex subunit 3)
- KAT7 (lysine acetyltransferase 7)
- ODC1 (ornithine decarboxylase 1)
- PCNA (proliferating cell nuclear antigen)
- LRWD1 (leucine rich repeats and WD repeat domain containing 1)
- DDB1 (damage specific DNA binding protein 1)
- FBXW7 (F-box and WD repeat domain containing 7)
- WDR83 (WD repeat domain 83)
- MCMBP (minichromosome maintenance complex binding protein)
- PPP2R3B (protein phosphatase 2 regulatory subunit B''beta)
- PRPF38A (pre-mRNA processing factor 38A)
- CDKN1A (cyclin dependent kinase inhibitor 1A)
- NOC3L (NOC3 like DNA replication regulator)
- CDK1 (cyclin dependent kinase 1)
- GCG (glucagon)
- MAX (MYC associated transcriptional regulator X)
- DCTD (dCMP deaminase)
- WDHD1 (WD repeat and HMG-box DNA binding protein 1)
- FBXO5 (F-box protein 5)
- MYC (MYC proto-oncogene, bHLH transcription factor)
- INS (insulin)
- LIG1 (DNA ligase 1)
- DTL (denticleless E3 ubiquitin protein ligase adapter)
- NIPBL (NIPBL cohesin loading factor)
- FOS (Fos proto-oncogene, AP-1 transcription factor subunit)
- NEIL2 (nei like DNA glycosylase 2)
- GINS4 (GINS complex subunit 4)
- PLK1 (polo like kinase 1)
- TOPBP1 (DNA topoisomerase II binding protein 1)
- CDK4 (cyclin dependent kinase 4)
- HPD (4-hydroxyphenylpyruvate dioxygenase)
- CALM3 (calmodulin 3)
- CALM2 (calmodulin 2)
- CALM1 (calmodulin 1)
- TEN1 (TEN1 subunit of CST complex)
- CDC25A (cell division cycle 25A)
- RECQL4 (RecQ like helicase 4)
- TP53 (tumor protein p53)
- HSPA9 (heat shock protein family A (Hsp70) member 9)
- HMGB3 (high mobility group box 3)
- CCND3 (cyclin D3)
- WAC (WW domain containing adaptor with coiled-coil)
- CHEK1 (checkpoint kinase 1)
- SMC3 (structural maintenance of chromosomes 3)
- LIG3 (DNA ligase 3)
- CUL4A (cullin 4A)
- HOXD11 (homeobox D11)
- CCND1 (cyclin D1)
- ATR (ATR checkpoint kinase)
- PTPN21 (protein tyrosine phosphatase non-receptor type 21)
- ATP1B1 (ATPase Na+/K+ transporting subunit beta 1)
- DMWD (DM1 locus, WD repeat containing)
- PRIM1 (DNA primase subunit 1)
- PTPRK (protein tyrosine phosphatase receptor type K)
- MCM8 (minichromosome maintenance 8 homologous recombination repair factor)
- CCNA2 (cyclin A2)
- HOXA13 (homeobox A13)
- GCAT (glycine C-acetyltransferase)
- LIG4 (DNA ligase 4)
- HOXD13 (homeobox D13)
- H3-7 (H3.7 histone (putative))
- RRM1 (ribonucleotide reductase catalytic subunit M1)
- DHFR (dihydrofolate reductase)
- H3-3B (H3.3 histone B)
- H3-3A (H3.3 histone A)
- ATM (ATM serine/threonine kinase)
- FGF1 (fibroblast growth factor 1)
- HOXC13 (homeobox C13)
- S100A6 (S100 calcium binding protein A6)
- NEIL1 (nei like DNA glycosylase 1)
- SIM2 (SIM bHLH transcription factor 2)
- DNAH8 (dynein axonemal heavy chain 8)
- CCNE2 (cyclin E2)
- PHC1 (polyhomeotic homolog 1)
- XRCC6 (X-ray repair cross complementing 6)
- OCM (oncomodulin)
- AR (androgen receptor)
- HUWE1 (HECT, UBA and WWE domain containing E3 ubiquitin protein ligase 1)
- CCDC88A (coiled-coil and HOOK domain protein 88A)
- OCM2 (oncomodulin 2)
- HOXB4 (homeobox B4)
- HPX (hemopexin)
- PIM1 (Pim-1 proto-oncogene, serine/threonine kinase)
- HMGA1 (high mobility group AT-hook 1)
- CDKN1B (cyclin dependent kinase inhibitor 1B)
- FEN1 (flap structure-specific endonuclease 1)
- CBX5 (chromobox 5)
- CASK (calcium/calmodulin dependent serine protein kinase)
- HLA-G (major histocompatibility complex, class I, G)
- CSN1S1 (casein alpha s1)
- TGFB1 (transforming growth factor beta 1)
- SERPING1 (serpin family G member 1)
- IL2 (interleukin 2)
- PMS1 (PMS1 homolog 1, mismatch repair system component)
- NUCLEOLIN (nucleolin multifunctional protein)
- PIAS3 (protein inhibitor of activated STAT 3)
- PDGFA (platelet derived growth factor subunit A)
- IGF1 (insulin like growth factor 1)
